Organism: Homo sapiens
Source: ChEA3 tissue library, cervix
Content: genes co-expressed with the factor in samples of this tissue

Co-expressed genes (300):
AARS1P1 ABC12-47043100G14.2 ABC9-43961700F1.1 ABCB10P1 ABHD17AP8 AC002127.2 AC004386.3 AC004866.1 AC005042.1 AC005176.3 AC005357.1 AC005626.3 AC006070.12 AC006133.3 AC006133.7 AC006328.1 AC006335.10 AC006335.6 AC006366.3 AC006390.4 AC006445.1 AC006499.9 AC006987.5 AC006989.2 AC007115.3
AC007274.2 AC007274.5 AC007322.1 AC007322.3 AC007322.5 AC007322.7 AC007742.3 AC007967.3 AC007967.4 AC008173.1 AC008622.1 AC008641.1 AC008746.10 AC008984.5 AC009121.1 AC009161.1 AC009237.13 LINC03052 AC009237.4 AC009237.5 AC009237.6 AC009491.1 AC009491.2 AC009494.3 AC009892.2
AC009892.5 AC009892.9 AC009947.2 AC009965.1 AC010086.5 AC010141.1 AC010141.4 AC010141.6 AC010141.8 AC010153.3 AC010518.2 AC010518.3 AC010655.1 AC010731.6 AC011233.2 AC011380.1 AC011998.2 AC012005.2 AC012075.1 AC012363.1 AC013269.5 AC013442.1 AC016694.2 AC016734.1 AC016907.2
AC016991.1 AC017019.1 AC018880.2 AC018892.8 AC018902.1 AC019185.3 AC022210.1 AC023128.2 AC023274.4 AC023274.6 AC024361.1 AC026449.1 AC037482.2 AC053503.2 AC055866.1 AC062016.1 AC063956.1 AC063956.2 AC068135.1 AC068287.1 AC069499.1 AC073130.2 AC078899.4 AC079767.3 AC083939.1
AC084121.14 AC087499.8 AC087651.1 AC087651.2 AC091069.1 AC091304.1 AC092421.1 AC092601.1 AC092628.3 AC097463.2 AC098784.1 AC103563.2 AC103563.6 AC104389.1 AC104389.2 AC104581.1 AC105009.1 AC106883.1 AC114755.2 AC126407.1 AC127391.3 AC133104.2 AC136896.2 AC151960.1 ACTR3BP1
ACTR3BP6 AE000659.41 AE000660.21 AF196972.10 AF228730.13 AF254982.2 AGGF1P5 AGGF1P6 AGKP1 AL049872.1 AL135842.1 AL138751.1 AL158839.1 AL162426.1 AL356135.1 AL645922.1 ALDH7A1P3 ALDH7A1P4 AMELY AP000244.11 AP000350.8 AP000435.3 AP000457.2 AP000567.27 AP001506.1
AP001888.1 APOBEC3AP1 ARAFP1 ARAFP3 ARL2BPP8 ARSDP1 ARSFP1 ATG4AP1 ATP5F1AP8 ATP5F1EP1 ATP5MGP5 ATP6V0E1P4 AZU1P1 BNIP3P18 BNIP3P2 BNIP3P23 BNIP3P31 BNIP3P34 BPY2 BPY2B BPY2C BPY2DP BRK1P2 LINC02914 C1QL1P1
CDRT15P5 C2orf69P3 C2orf69P4 CDRT15P2 CDX4 CDY1 CDY10P CDY11P CDY12P CDY13P CDY14P CDY15P CDY17P CDY18P CDY19P CDY1B CDY20P CDY22P CDY23P CDY2A CDY2B CDY3P CDY4P CDY5P CDY6P
CDY8P CDY9P CEACAMP3 CFTRP1 CFTRP2 CFTRP3 CH17-184J24.2 CH17-184J24.3 CH17-184J24.4 CH17-212P11.6 CH17-220P3.1 CH17-220P3.2 CH17-220P3.3 CH17-223I5.1 CH17-223I5.10 CH17-223I5.7 CH17-60O17.1 CH17-60O17.6 CHEK2P4 CLUHP1 CLUHP2 CNN2P11 COX5BP8 COX6CP8 CR753845.1
CRB3P1 CRYGA CRYGFP CSN1S2AP CSN2 CST12P CST2P1 CST9LP1 CT476828.1 CT476828.10 CT476828.12 CT476828.13 CT476828.14 CT476828.15 CT476828.16 CT476828.17 CT476828.18 CT476828.19 CT476828.2 CT476828.23 CT476828.24 CT476828.25 CT476828.3 CT476828.4 CT476828.6
CT476828.7 CT476828.8 CT476828.9 CT47A10 CT47A2 CT47A3 CT47A4 CT47A5 CT47A6 CT47A8 CT47A9 CTA-125H2.3 CTA-21C21.1 CTA-415G2.2 CTB-31C7.3 CTB-83J4.3 CTBP2P1 CTC-258N23.3 CTC-281M20.3 CTC-360J11.7 CTC-457E21.4 CTC-457E21.7 CTC-459F4.8 CTC-575C13.3 CTD-2005D20.1
CTD-2022H16.1 CTD-2027G2.1 CTD-2031P19.4 CTD-2057D4.2 CTD-2060F24.1 CTD-2128F4.1 CTD-2144E22.11 CTD-2151A2.3 CTD-2151L9.2 CTD-2194M22.1 CTD-2197M16.1 CTD-2206N4.1 CTD-2267G17.2 CTD-2272G21.1 CTD-2272G21.3 CTD-2309H9.4 CTD-2336O2.4 CTD-2358C21.2 CTD-2526L21.2 CTD-2533K21.1 CTD-2537L20.1 CTD-2576D5.2 CTD-2616J11.15 CTD-3073N11.5 CTD-3073N11.7

Transcription factor: SRY (sex determining region Y)
